Organism: Homo sapiens
Source: Enrichr library Rummagene transcription factors
Set type: gene sets mined from supplementary tables of open-access papers
Resource: https://rummagene.com/

Genes (964):
AARS2, AATF, ABCC5, ABCF1, ABCF3, ABL1, ABRACL, ABT1, ACAA2, ACIN1, ACLY, ACTL6A, ACYP2, ADCK1, ADM, ADRM1, ADSL, AFF1, AFMID, AGAP1, AHCYL1, AIFM1, AIMP1, AKIRIN1, AKT1,
ALDH9A1, ALDOA, ALKBH5, ALKBH7, ALMS1, AMPD2, ANAPC4, ANKLE1, ANKRD11, AOPEP, AP1M2, AP2A1, AP2B1, AP2M1, AP2S1, AP3D1, AP3M1, AP5Z1, APMAP, APOBEC3B, APOBEC3D, APOBEC3F, APOBEC3G, APOBEC3H, APRT,
ARF3, ARHGEF18, ARL6IP4, ARL8A, ARMC7, ARPC1A, ARSK, ASL, ATG13, ATG4D, ATOSB, ATP1A1, ATP5F1D, ATP5MF, ATP5MJ, ATP5PD, ATP6V0B, ATP6V0E1, ATRAID, ATRX, ATXN7L3, AURKB, AZI2, B9D2, BACE2,
BAD, BANF1, BBLN, BHLHE41, BIN3, BMP4, BRD2, BRD4, BRD9, BRPF1, BSG, BUD13, CA2, CA4, CALB1, CALCA, CALD1, CAPG, CAPZB, CARS1, CATSPERE, CBX2, CC2D1A, CCDC12, CCDC124,
CCDC125, CCDC28A, CCDC77, CCDC80, CCDC86, CCND2, CCNH, CCNJL, CCNL2, CD276, CD63, CD9, CDC42EP2, CDH8, CDHR3, CDK4, CDKN1C, CENPN, CEP164, CEP89, CFAP298, CFAP300, CHAC1, CHAF1A, CHERP,
CHPF, CHTOP, CINP, CIT, CKB, CKS1B, CLCN3, CLDN6, CLPP, CLPTM1L, CLSTN1, CLTA, CLTB, CLU, CNOT12, CNPPD1, CNPY3, CNTLN, CNTRL, COA4, COA7, COL9A3, COMMD5, COPE, COPS6,
COPS7B, COPZ1, CORO1A, COTL1, COX20, COX5B, COX7B, CPSF2, CPVL, CRABP1, CRABP2, CRADD, CRB1, CRCP, CREB3L2, CROT, CRYZ, CRYZL1, CSDE1, CSNK1E, CSPP1, CTDNEP1, CTDSPL2, CTNNA3, CTXN1,
CUEDC2, CUTC, CWC27, CXADR, CYB561A3, CYP2S1, DAP, DAZAP1, DBP, DCTD, DDIAS, DDIT3, DDX18, DDX21, DDX27, DDX3Y, DDX5, DENND1A, DERL1, DHCR7, DHFR, DHFR2, DHX30, DHX33, DHX38,
DHX8, DIMT1, DIPK1B, DLAT, DLD, DMKN, DNA2, DNAAF10, DNAJB6, DNAJC28, DNAJC7, DNM1L, DNMT3A, DNMT3B, DNPH1, DPH2, DPPA3, DPPA4, DTL, DVL3, DYNC1LI1, DYNC2H1, E4F1, EBP, ECE1,
ECHS1, ECI2, EDC4, EEF1A1, EEF1A1P5, EFTUD2, EIF1, EIF3F, EIF4A3, EIF4B, EIF4E, EIF4EBP1, EIF4H, EIF5A, EIF5AL1, EIF5B, EIF6, ELAVL2, ELL2, ELOF1, ELP4, EMP3, ENO1, ENTR1, EPC1,
ERAL1, ERICH1, ERICH5, ESRP1, ESYT1, EWSR1, EXO5, EZR, F11R, FAAP20, FABP3, FAM120B, FARSA, FBL, FBLIM1, FBLN1, FBXL15, FBXO36, FCF1, FDFT1, FEZ1, FGGY, FIGN, FIGNL1, FIP1L1,
FLNA, FLNB, FN3KRP, FOXH1, FOXM1, FTL, FTSJ3, FUBP1, GABARAPL2, GADD45A, GADD45GIP1, GAL, GANAB, GAPDH, GARIN5A, GATAD1, GEMIN8, GINS4, GLI2, GMNN, GMPR2, GNAI2, GNAS, GNB1, GNB2,
GNPNAT1, GPATCH4, GPR160, GPR87, GPS1, GPT2, GRAMD1A, GRID2, GRINA, GRPEL1, GRWD1, GSK3A, GSS, GSTCD, GSTM4, GTF2I, GUCA1A, GUCA1ANB-GUCA1A, GYG1, H1-2, H1-3, H2AC4, H2AC8, H2AJ, H3-3A,
H3-5, H3C13, H3C14, H3C15, H3C2, HARS2, HAUS5, HAX1, HCCS, HDAC4, HDAC8, HELLS, HESX1, HHLA1, HIBCH, HINT1, HIP1, HK1, HMGB3, HMGCR, HMGN3, HMGXB4, HMOX1, HMOX2, HNRNPA2B1,
HNRNPC, HNRNPCL1, HNRNPCL2, HNRNPCL4, HNRNPF, HNRNPH1, HNRNPK, HNRNPU, HNRNPUL1, HS6ST1, HSP90AA1, HSP90AA4P, HSP90AB1, HSP90AB3P, HSP90B1, HSP90B2P, HSPA4, HSPA5, HSPA8, HSPA9, HSPBP1, HTATIP2, HYOU1, ID1, ID3,
IDH3B, IFNLR1, IFT88, IGF2BP1, IGFBP2, IGFBP4, ILF3, ILK, IMPA1, IMPA2, ING1, ING4, INPP5K, IP6K2, IPO5, JAM2, JARID2, KANK1, KANSL2, KATNA1, KATNAL2, KCNE5, KCNT2, KCTD10, KDELR1,
KDM2B, KDM3B, KHDC4, KHK, KLHDC4, KLHL12, KLHL5, KPNB1, KRT18, KRT8, L1TD1, LAGE3, LAMP2, LAMP5, LAMTOR4, LAPTM4B, LARP1B, LARP7, LDHB, LDLR, LGALS8, LGI4, LIMA1, LMAN2, LRAT,
LRFN4, LRRC40, LRRC57, LRRC8A, LRTOMT, LRWD1, LSM10, LTBP4, LUC7L2, LUC7L3, LY6G5B, LYAR, LYPD3, LYRM2, LZTFL1, M6PR, MACF1, MAD2L2, MAEA, MAGI1, MAP3K20, MAP3K7, MAP7D3, MAPKBP1, MARVELD1,
MAT2B, MBTPS1, MCM3, MCU, MCUB, MEA1, MED29, MED31, METTL23, METTL26, MGAT1, MGST2, MICA, MICB, MIDN, MIGA1, MINDY2, MLF2, MLLT3, MMS19, MPDU1, MPI, MRPL28, MRPL37, MRPL46,
MRPL53, MRPL54, MRPL9, MRPS12, MT1X, MT2A, MTCH1, MTFMT, MTHFD1, MTX1, MVD, MYADM, MYH10, MYL6, MYL6B, MYL9, MYO15B, NAA60, NACC1, NADSYN1, NAGK, NAPA, NASP, NAT14, NDUFB9,
NDUFC2, NDUFC2-KCTD14, NDUFS3, NDUFS6, NELFB, NES, NEU1, NHP2, NIBAN1, NIPAL1, NIT1, NME1, NMRK2, NOC2L, NOLC1, NOP58, NOSIP, NPM1, NR2C2AP, NSD1, NT5C3B, NT5DC2, NUBPL, NUP155, NUP214,
NVL, OAZ1, OAZ2, ODF2, OLFML3, OPA3, OPN1SW, ORMDL3, OSCP1, OSTM1, OTUB1, OTX2, P4HB, PA2G4, PALLD, PARP1, PARPBP, PATJ, PAWR, PBX1, PBX2, PCOLCE, PDIA4, PDLIM2, PDLIM5,
PDPN, PDXDC1, PDXDC2P, PEDS1, PEDS1-UBE2V1, PEG10, PELP1, PES1, PET100, PEX14, PFDN1, PGD, PGM2L1, PHF20, PHGDH, PHLDA1, PHLDB2, PI4K2A, PIAS1, PIAS4, PIDD1, PIK3R4, PIP4P1, PIP5K1A, PISD,
PKIB, PKM, PKNOX1, PLAG1, PLEKHB1, PLEKHG3, PLEKHH2, PLEKHM2, PLIN3, PLOD1, PMM1, PNISR, PNMA8A, PNO1, PODXL, POLD1, POLDIP3, POLE4, POLG2, POLR1A, POLR2F, POLR3D, POM121, POM121B, POM121C,
POU5F1, POU5F1B, PPFIA1, PPIA, PPIG, PPIL4, PPP1CA, PPP1R12C, PPP1R14B, PPP2R5C, PPT1, PRAF2, PRAP1, PRKCSH, PRMT1, PRPF19, PRPF38A, PRPF38B, PRPS2, PRRC2A, PRRC2B, PRRC2C, PRUNE2, PSMA4, PSMB1,
PSMB5, PSMB6, PSMC2, PSMC3, PSMC4, PSMD11, PSMD3, PSMD5, PSME4, PSMF1, PSMG4, PTGR1, PTK7, PTMA, PTOV1, PTPRCAP, PTTG1IP, PUF60, PUM3, PWP1, PXDN, PYGB, RAB11B, RAB13, RAB1B,
RAB1C, RAB2A, RAB34, RAB38, RAB6A, RAB6C, RAB6D, RABGAP1L, RABGEF1, RABL6, RACK1, RAD52, RALA, RAN, RASAL2, RASGRP2, RASSF7, RBBP6, RBCK1, RBFA, RBM19, RBM25, RBM39, RCC1, RCC2,
RECQL5, RERE, REXO4, RFC3, RFWD3, RGN, RGS2, RHOA, RHOC, RIOK1, RLIM, RNASEH2C, RNF167, RNF19B, RNF2, RNPC3, RNPS1, RPA2, RPL11, RPL13, RPL13A, RPL18A, RPL21, RPL24, RPL26,
RPL26L1, RPL27A, RPL31, RPL34, RPL4, RPL7A, RPL7L1, RPP21, RPP30, RPP38, RPS11, RPS16, RPS18, RPS19, RPS27A, RPS3, RPS4X, RRAS, RRBP1, RRP15, RRP1B, RSBN1L, RSRC1, RSRP1, RTL8A,
RTL8B, RTL8C, RTN4IP1, RUVBL2, S100A11, S100A16, S100B, SACK1H, SAFB, SAMD4B, SART3, SAT1, SC5D, SCAF1, SCAMP5, SCARB2, SCD, SCN9A, SDHA, SEC22C, SEL1L, SELENOK, SELENOM, SEMA6A, SENP7,
SEPHS1, SEPHS2, SERGEF, SERPING1, SET, SETBP1, SETSIP, SEZ6L2, SF3A2, SF3B2, SF3B3, SF3B4, SGTA, SH3BP4, SHC1, SHMT2, SHPRH, SIGMAR1, SIRAL1, SLC12A9, SLC16A1, SLC1A5, SLC25A1, SLC25A20, SLC25A26,
SLC25A39, SLC2A1, SLC2A6, SLC33A2, SLC35B1, SLC38A1, SLC38A5, SLC3A2, SLC7A1, SLC7A5, SLF1, SLX4IP, SMARCA4, SMARCC2, SMIM26, SMPD1, SMPDL3B, SNAP29, SNRNP35, SNRPD2, SNRPN, SNUPN, SNURF, SNX33, SORT1,
SOX2, SPICE1, SPNS1, SPOUT1, SPP1, SPRED2, SPRY4, SPTAN1, SPTSSA, SQLE, SRGAP1, SRRT, SRSF11, SRSF7, SSH2, SSR4, STAG1, STAMBP, STIP1, STK33, STK38L, STRADA, STRN4, STXBP2, SUMF2,
SVBP, SYT1, SYT4, SYVN1, TAF9, TAGLN, TALDO1, TARBP2, TARDBP, TBC1D19, TBC1D7, TCAF1, TCEANC2, TCF7L1, TCOF1, TDP2, TECPR2, TECR, TEFM, TENT5B, TEX10, TFDP1, TFDP3, TGIF1, THAP3,
THEM4, THUMPD2, THY1, TIMELESS, TIMM13, TIMM44, TIMM8B, TKT, TLE5, TMEM106B, TMEM18, TMEM186, TMEM205, TMEM245, TMEM42, TMSB4X, TNFRSF12A, TNPO2, TNRC6B, TOMT, TP53BP1, TPD52L2, TPI1, TPM2, TPTEP2-CSNK1E,
TRA2A, TRAK2, TRAP1, TRAPPC2L, TRAPPC5, TRIM27, TRIM28, TRIM56, TRMT1, TRMT10B, TRMU, TSC22D1, TSEN2, TTF1, TUBA1B, TUBB2B, TUSC2, TXLNA, TYSND1, UBA1, UBC, UBE2O, UBE2R2, UBTF, UBXN11,
UBXN8, UCK1, UFSP2, UMPS, UPF3A, UQCRB, UQCRH, UQCRHL, USF2, USP14, USP36, USP37, USP4, USP44, UTF1, UTP3, UXS1, VCAN, VGF, VIM, VMO1, VPS25, VPS4B, VRTN, VSNL1,
WBP1, WDR18, WFDC2, WIPF1, WIZ, XKR6, XPOT, XRCC1, XRCC6, XRN2, YBX1, YBX3, YIF1B, YKT6, YPEL5, ZC3H14, ZCCHC10, ZCWPW1, ZDHHC12, ZDHHC22, ZDHHC5, ZDHHC7, ZFP64, ZMAT4, ZMYM3,
ZMYND11, ZMYND8, ZNF160, ZNF236, ZNF248, ZNF296, ZNF347, ZNF644, ZNF665, ZNF827, ZRANB2, ZWINT, ZYX, ZZEF1

Gene set: PMC4944136-srep28995-s2.xls-OTX2-gene OTX2
Study: PMC4944136
